# Myopia

Organism: Homo sapiens
Source: Harmonizome dataset DISEASES Curated Gene-Disease Association Evidence Scores 2025
Set type: disease
Association: gene-disease associations by integrating evidence from manual literature curation
Measurement: association by literature curation

A refractive error in which rays of light entering the EYE parallel to the optic axis are brought to a focus in front of the RETINA when accommodation (ACCOMMODATION, OCULAR) is relaxed. This results from an overly curved CORNEA or from the eyeball being too long from front to back. It is also called nearsightedness. (Experimental Factor Ontology, EFO_0003927)

Genes (7):
- PRIMPOL (primase and DNA directed polymerase)
- ARR3 (arrestin 3)
- LRPAP1 (LDL receptor related protein associated protein 1)
- ZNF644 (zinc finger protein 644)
- SLC39A5 (solute carrier family 39 member 5)
- P4HA2 (prolyl 4-hydroxylase subunit alpha 2)
- SCO2 (synthesis of cytochrome C oxidase 2)
